interleukin-5 receptor activity
Macaca mulatta, Gene Ontology annotations

Combining with interleukin-5 and transmitting the signal from one side of the membrane to the other to initiate a change in cell activity.

Identifier: GO:0004914
Synonyms: IL-5 receptor activity; IL-5R
Parent terms: is a cytokine receptor activity
Aspect: molecular function
Evidence codes: IEA electronic annotation

Genes annotated directly (1):
- IL5RA (interleukin 5 receptor subunit alpha): enables, IEA
